# Contracture of the proximal interphalangeal joint of the 2nd finger

Organism: Homo sapiens
Source: Human Phenotype Ontology gene annotations

Chronic loss of joint motion of the proximal interphalangeal joint of the 2nd finger due to structural changes in non-bony tissue.

Genes with this phenotype in their diseases (5):
- RPL10 (ribosomal protein L10): intellectual developmental disorder, X-linked, syndromic 35 (OMIM:300998, 1/3)
- LFNG (LFNG O-fucosylpeptide 3-beta-N-acetylglucosaminyltransferase): spondylocostal dysostosis 3, autosomal recessive (OMIM:609813, 1/1)
- PLOD3 (procollagen-lysine,2-oxoglutarate 5-dioxygenase 3): bone fragility with contractures, arterial rupture, and deafness (OMIM:612394, 1/1)
- COL1A1 (collagen type I alpha 1 chain): Ehlers-Danlos syndrome, arthrochalasia type (OMIM:130060, 1/1)
- NEDD4L (NEDD4 like E3 ubiquitin protein ligase): periventricular nodular heterotopia 7 (OMIM:617201, 1/7)

Identifier: HP:0009540
Synonyms: Camptodactyly of 2nd finger; Camptodactyly of index finger; Camptodactyly of second finger
Parent terms: is a Flexion contracture of the 2nd finger; is a Camptodactyly of finger
